# Ppp2ca

Organism: Mus musculus
Source: miEAA, miRTarBase mature

microRNAs (2):
- mmu-miR-125a-5p
- mmu-miR-301b-3p
